PMC4019504 F5
Homo sapiens, Enrichr library PFOCR Pathways 2023

Study: PMC4019504
Set type: genes read from a pathway figure of a published paper
Resource: https://pfocr.wikipathways.org/

Genes (12):
APP, AXIN2, BCL9, CD44, DKK1, MDM2, NLK, SFRP1, SRC, TAB1, TCF4, WIF1
